# Hoxa1 (homeobox A1)

Organism: Mus musculus
Source: TFLink, small- and large-scale evidence

Targets (2):
Epha2, Ncam1
